kinetochore assembly
Candida albicans SC5314, Gene Ontology annotations

The aggregation, arrangement and bonding together of a set of components to form the kinetochore, a multisubunit complex that is located at the centromeric region of DNA and provides an attachment point for the spindle microtubules.

Identifier: GO:0051382
Parent terms: is a kinetochore organization; is a protein-containing complex assembly; is a membraneless organelle assembly
Child terms with annotated genes: CENP-A containing chromatin assembly (11)
Aspect: biological process
Evidence codes: IBA biological aspect of ancestor; IEA electronic annotation; IMP mutant phenotype

Genes annotated directly (2):
- CAALFM_CR10180WA (uncharacterized protein): acts upstream of or within, IEA
- STH1: acts upstream of or within, IMP PMID:31249561

Genes annotated directly: involved in, IBA (4):
- CSE4 (centromeric DNA-binding histone H3-like protein)
- HHT1 (Hht1p)
- HHT21 (Hht21p)
- MTW1 (MIND complex subunit)

Further genes annotated to more specific terms (11):
- ARP8 (Arp8p)
- CAALFM_C104490WA (uncharacterized protein)
- CAALFM_C406450WA (uncharacterized protein)
- CHL4 (Chl4p)
- HTA3 (histone H2AZ)
- INO80
- MCM2 (MCM DNA helicase complex subunit)
- ORC4 (origin recognition complex subunit 4)
- POL2 (DNA polymerase epsilon catalytic subunit)
- SCM3
- SGO1 (Sgo1p)
